Gene set: Pancreatic Calcification
Species: Homo sapiens
Database: Harmonizome dataset DisGeNET Gene-Phenotype Associations
Description: The presence of abnormal calcium deposition lesions in the pancreas. (Human Phenotype Ontology, HP_0005213)
Link: https://www.disgenet.org/browser/0/1/0/C1842406
Set type: phenotype
Association: gene-phenotype associations curated from genetic association studies
Measurement: genetic association by data aggregation from genome-wide association and other genetic association studies

Genes (7):
CASR, CFTR, CPA1, CTRC, PRSS1, PRSS2, SPINK1
